Tppp
Mus musculus, miEAA, miRTarBase mature

microRNAs (3):
mmu-miR-223-3p, mmu-miR-24-3p, mmu-miR-34b-5p
